# hydrolase activity

Organism: Candida parapsilosis CDC317
Source: Gene Ontology annotations
Aspect: molecular function
Further genes annotated only to more specific terms: 367
Evidence codes: IEA electronic annotation

Catalysis of the hydrolysis of various bonds, e.g. C-O, C-N, C-C, phosphoric anhydride bonds, etc.

Genes annotated directly: enables, IEA (62):
ASM3, CDC48, CMP1, CPAR2_100420, CPAR2_100720, CPAR2_100990, CPAR2_101920, CPAR2_105580, CPAR2_105710, CPAR2_107140, CPAR2_107290, CPAR2_108430, CPAR2_208420, CPAR2_208630, CPAR2_211260, CPAR2_212400, CPAR2_214120, CPAR2_300400, CPAR2_301460, CPAR2_302050, CPAR2_302960, CPAR2_400630, CPAR2_400640, CPAR2_401250, CPAR2_401540,
CPAR2_401550, CPAR2_401910, CPAR2_402470, CPAR2_405430, CPAR2_405610, CPAR2_407270, CPAR2_502470, CPAR2_600960, CPAR2_601480, CPAR2_700480, CPAR2_703670, CPAR2_703720, CPAR2_801060, DAC1, DAL1, DBR1, FCA1, FGR10, GDA1, GLC7, HMI1, HYU1, MPH1, MRE11, NAM7,
NUC1, PHM5, PHO100, PPG1, PPH21, PPH3, PPT1, PPZ1, SAL6, SIT4, URA4, YSA1

Identifier: GO:0016787
Parent terms: is a catalytic activity
Child terms with annotated genes: peptidase activity (89); hydrolase activity, acting on ester bonds (109); hydrolase activity, acting on glycosyl bonds (36); hydrolase activity, acting on carbon-nitrogen (but not peptide) bonds (23); hydrolase activity, acting on acid anhydrides (135); serine hydrolase activity (21); palmitoyl hydrolase activity (1)
